Congenital Disorder Of Glycosylation
Homo sapiens, Enrichr library GeDiPNet 2023

Set type: genes associated with a disease
Resource: http://gedipnet.bicnirrh.res.in/

Genes (41):
- RFT1 (RFT1 glycolipid translocator homolog)
- TMEM165 (transmembrane protein 165)
- DPM2 (dolichyl-phosphate mannosyltransferase subunit 2, regulatory)
- SRD5A3 (steroid 5 alpha-reductase 3)
- ALG2 (ALG2 alpha-1,3/1,6-mannosyltransferase)
- MGAT2 (alpha-1,6-mannosyl-glycoprotein 2-beta-N-acetylglucosaminyltransferase)
- ALG11 (ALG11 alpha-1,2-mannosyltransferase)
- DPM3 (dolichyl-phosphate mannosyltransferase subunit 3, regulatory)
- SLC35A1 (solute carrier family 35 member A1)
- SLC35C1 (solute carrier family 35 member C1)
- B4GALT1 (beta-1,4-galactosyltransferase 1)
- MPDU1 (mannose-P-dolichol utilization defect 1)
- COG6 (component of oligomeric golgi complex 6)
- UTP14C (UTP14C small subunit processome component)
- COG4 (component of oligomeric golgi complex 4)
- ALG1 (ALG1 chitobiosyldiphosphodolichol beta-mannosyltransferase)
- COG7 (component of oligomeric golgi complex 7)
- DOLK (dolichol kinase)
- SRD5A3-AS1 (SRD5A3 antisense RNA 1)
- VMA22 (vacuolar ATPase assembly factor VMA22)
- FCSK (fucose kinase)
- ALG12 (ALG12 alpha-1,6-mannosyltransferase)
- ALG13 (ALG13 UDP-N-acetylglucosaminyltransferase subunit)
- SLC39A8 (solute carrier family 39 member 8)
- PMM2 (phosphomannomutase 2)
- MPI (mannose phosphate isomerase)
- GBE1 (1,4-alpha-glucan branching enzyme 1)
- SLC35A2 (solute carrier family 35 member A2)
- ALG8 (ALG8 alpha-1,3-glucosyltransferase)
- ADNP-AS1 (ADNP antisense RNA 1)
- DPAGT1 (dolichyl-phosphate N-acetylglucosaminephosphotransferase 1)
- COG1 (component of oligomeric golgi complex 1)
- MOGS (mannosyl-oligosaccharide glucosidase)
- ATP6V0A2 (ATPase H+ transporting V0 subunit a2)
- COG8 (component of oligomeric golgi complex 8)
- DPM1 (dolichyl-phosphate mannosyltransferase subunit 1, catalytic)
- ALG3 (ALG3 alpha-1,3- mannosyltransferase)
- DDOST (dolichyl-diphosphooligosaccharide--protein glycosyltransferase non-catalytic subunit)
- VMA12 (vacuolar ATPase assembly factor VMA12)
- MAGT1 (magnesium transporter 1)
- ALG9 (ALG9 alpha-1,2-mannosyltransferase)
